# ZNF30 (zinc finger protein 30)

Organism: Homo sapiens
Source: ChEA3 tissue library, ovary
Content: genes co-expressed with the factor in samples of this tissue

Co-expressed genes (300):
CDK7, MRPL39, CWC27, BMS1, TSACC, LTV1, COPS2, HSF2, PRMT9, BORA, NSF, PEX3, TAF5, TIMM23, METTL4, KPNA2, SETD9, CDADC1, POLE2, DDX1, DPM1, RPF2, AP3M1, CCNH, NAA15,
ZNF143, RIOX2, FKBP3, WDHD1, MRPS22, ESD, SNW1, MOCS2, CCT8, CBX1, TRAPPC13, XRCC4, GLMN, VAMP7, LEO1, HBS1L, NAA35, RNGTT, RAD17, TDP1, SUMO2, TAF1A, RUMY4, LIPK, KIF18A,
UTP15, SRR, XPA, ALG6, ZNF184, SUCLA2, FSIP1, AUNIP, TCP1, NOL8, DEPDC1B, RP11-111K18.1, ABCE1, PARP2, UPRT, PPP6C, API5, BTRC, RAB5A, RPL7P46, ERVV-2, SKA2, PDSS1, CCDC25, LRIF1,
C22orf42, TCTN3, DDX5, BBS7, MMADHC, STYK1, PBX3, TBPL1, TCEAL8, U2SURP, YES1, THOC1, SLC25A14, PPIL4, COQ3, PGBD1, COPS3, C10orf88, PSMG2, MND1, DLGAP5, HNRNPA2B1, CPNE4, KIF11, ABITRAM,
FBP2, CSE1L, VDAC2, ORC3, PPP1R36, OBI1, COPB1, MTIF3, CPSF3, GTF2H2C_2, SHLD3, USP10, LNP1, TBK1, ST13, SAAL1, NXF2, ERCC6L, ZW10, ASF1A, ADPRM, C12orf56, MAPK6, CPAP, HNRNPH2,
PSMA1, DDX24, ARHGAP11A, METAP1, NAE1, VTA1, COIL, NUP58, ZBTB49, NOC3L, IPO11, RPAP3, AHCTF1, REEP5, GDAP1, UBA2, SLC35G1, STRAP, CDKN3, PFN4, RMP64, ATG3, CDC23, TRIM23, UBE2V1,
SPATA9, ALKBH1, GGH, NOL11, INTS7, IFTAP, POLR3B, CENPN, METTL18, TAF9B, BBS4, HAT1, USPL1, TCEAL1, PPID, ZMYM5, CDC26, HELQ, CDC25A, HPF1, SASS6, RPL23AP53, EFL1, IMPA1, AL365181.1,
ANKRA2, MAPRE1, EXOSC9, TMED6, CCDC112, MRPL13, WASHC5, DNAJC8, PPA2, CHD1L, TFG, ZDHHC6, LYSET, CTD-3233P19.8, PAIP2, CCNB1, POC5, MRPL1, MTERF3, TIMCC, WDR36, DERA, HSPD1, ZNF35, NCAPG,
TTC27, GTF2B, DZIP3, NIPAL4, CMC1, CCDC181, NRDC, TAF9, PLAAT1, RBM18, PKM, PDZD11, RUMY3, PSMB7, SMC3, SLC10A5, DYRK4, MNAT1, IMMT, SCOC, CDC7, PSMD12, SSB, RP11-111F5.5, SLF1,
C16orf46, NGDN, AL022067.1, COPS4, HMGB1, UBE2A, CCDC43, MKRN2, NOAZFP, KPNA1, OSGIN2, RARS1, CTD-2021K4.1, THUMPD3, DYNLL1, TPP2, GPHRB, ANAPC1, KGD4, NPIPP1, SKA3, KIF14, ZNF155, MBIP, ZNF222,
PSMB1, PTRH2, TOP2B, NUF2, FBXO5, PNRC2, CCNA2, TMEM60, MRPL35, LIN9, FKBP6, IARS1, GTF2H2B, RNFT1, DEFB109D, NPM1, UTP18, NANP, PP2D1, ELOVL4, ITGB1BP2, MOSPD1, SMG8, RP1-95L4.4, DCLRE1B,
BABAM2, ACSBG2, MLH1, GMPR2, EIF3J, EAF2, CACYBP, NEK3, FBXO30, SCML2, RAE1, ATAD1, CEP55, NEDD1, GPHN, EIF3E, CKAP5, LACTB2, CEBPZ, YWHAZ, NAP1L1, EIF2S1, UBE2V2, MDH1, STAU2
